# reproductive tract

Organism: Caenorhabditis elegans
Source: WormEnrichr library Anatomy AutoRIF
Set type: genes linked to the term through PubMed papers that mention both

Genes (16):
aak-2, comp-1, daf-16, die-1, egl-43, gcy-35, inx-14, inx-8, inx-9, nhr-114, rsks-1, spe-42, spe-45, spe-9, srb-13, vit-6
